# NONHSAG012197

Organism: Homo sapiens
Source: miEAA, NPInter mature

microRNAs (6):
- hsa-miR-329-3p
- hsa-miR-362-5p
- hsa-miR-494-3p
- hsa-miR-495-3p
- hsa-miR-5688
- hsa-miR-665
